Organism: Xenopus tropicalis
Source: Gene Ontology annotations
Aspect: molecular function
Evidence codes: IBA biological aspect of ancestor; IEA electronic annotation

Genes annotated directly (4):
- cdk5r1 (cyclin-dependent kinase 5, regulatory subunit 1 (p35)): enables, IEA; IBA
- mnat1 (MNAT1, CDK activating kinase assembly factor): enables, IEA
- cdk5r2 (cyclin-dependent kinase 5, regulatory subunit 2 (p39)): enables, IEA; IBA
- LOC100498128: enables, IEA; IBA

Genes annotated directly: enables, IBA (6):
ccnk, ccnt1, ccnt2, ccny, ccnyl1, cks1b

GO term: cyclin-dependent protein serine/threonine kinase activator activity
Binds to and increases the activity of a cyclin-dependent protein serine/threonine kinase.
Identifier: GO:0061575
Parent terms: is a cyclin-dependent protein serine/threonine kinase regulator activity; is a protein serine/threonine kinase activator activity
